renal vasculature (part 1 of 2)
Mus musculus, Alliance of Genome Resources curated wild-type expression

Identifier: EMAPA:28457
Parent terms: part of urinary system; part of developing vasculature of urinary system
Child terms with annotated genes: presumptive endothelium of capillary loop renal corpuscle (21); developing vasculature of metanephros (23); glomerular capillary system of maturing glomerular tuft (34); juxtaglomerular arteriole (17); developing vasculature of renal cortex (2); developing vasculature of renal medulla (2); interlobular artery (11); arcuate artery (13); arcuate vein (3); glomerular capillary system (25); afferent arteriole of mature renal corpuscle (11); renal artery (38); renal vein (12); renal medullary capillary (30); renal large blood vessel (53)
Aspect: anatomical structure

Genes expressed here (1068):
- 4930529C04Rik: (TS23, RNA in situ)
- 4930555K19Rik (RIKEN cDNA 4930555K19 gene): (TS23, RNA in situ)
- A630001G21Rik: (TS23, RNA in situ)
- Abhd4: (TS23, RNA in situ)
- Ablim1: (TS23, RNA in situ)
- Abtb1: (TS23, RNA in situ)
- Acadm: (TS23, RNA in situ)
- Acvrl1: (TS23, RNA in situ)
- Adam10: (TS23, RNA in situ)
- Adgre5: (TS23, RNA in situ)
- Adgrg6: (TS28, knock-in reporter) PMID:31215653
- Adipor1: (TS23, RNA in situ)
- Adnp2: (TS23, RNA in situ)
- Afdn: (TS23, RNA in situ)
- Aff4: (TS23, RNA in situ)
- Ahctf1: (TS23, RNA in situ)
- Ahnak: (TS23, RNA in situ)
- Aip: (TS23, RNA in situ)
- Akap10: (TS23, RNA in situ)
- Akna: (TS23, RNA in situ)
- Akt1: (TS23, RNA in situ)
- Akt2: (TS23, RNA in situ)
- Alk: (TS23, RNA in situ)
- Amacr: (TS23, RNA in situ)
- Amfr: (TS23, RNA in situ)
- Angpt2: (TS23, RNA in situ) PMID:21386911; (TS23, RNA in situ)
- Ano1: (TS23, RNA in situ)
- Anp32a: (TS23, RNA in situ)
- Aph1a: (TS23, RNA in situ)
- Apln: (TS23, RNA in situ)
- Aqp1 (aquaporin 1): (TS23, immunohistochemistry) PMID:18618131; (TS25, immunohistochemistry) PMID:19367412; 2 more
- Arcn1: (TS23, RNA in situ)
- Arf1: (TS23, RNA in situ)
- Arhgef12: (TS23, RNA in situ)
- Arid1a: (TS23, RNA in situ)
- Arid2 (AT-rich interaction domain 2): (TS23, RNA in situ)
- Arnt: (TS23, RNA in situ)
- Arrb1: (TS23, RNA in situ)
- Arsa: (TS23, RNA in situ)
- Ascl1: (TS23, RNA in situ)
- Ascl2: (TS23, RNA in situ)
- Asf1a: (TS23, RNA in situ)
- Asf1b: (TS23, RNA in situ)
- Ash2l: (TS23, RNA in situ)
- Atf1: (TS23, RNA in situ)
- Atf2: (TS23, RNA in situ)
- Atf4: (TS23, RNA in situ)
- Atf5: (TS23, RNA in situ)
- Atf6b: (TS23, RNA in situ)
- Atf7: (TS23, RNA in situ)
- Atoh8: (TS23, RNA in situ)
- Atrn: (TS23, RNA in situ)
- Atxn1: (TS23, RNA in situ)
- Bach1: (TS23, RNA in situ)
- Bard1: (TS23, RNA in situ)
- Baz1a: (TS23, RNA in situ)
- Baz1b: (TS23, RNA in situ)
- Baz2b: (TS23, RNA in situ)
- Bbx: (TS23, RNA in situ)
- Bcl11a: (TS23, RNA in situ)
- Bcl6: (TS23, RNA in situ)
- Bcl6b (B cell CLL/lymphoma 6, member B): (TS23, RNA in situ)
- Bclaf1: (TS23, RNA in situ)
- Bfar: (TS23, RNA in situ)
- Bhlhe23: (TS23, RNA in situ)
- Birc2: (TS23, RNA in situ)
- Birc3: (TS23, RNA in situ)
- Birc5: (TS23, RNA in situ)
- Birc6: (TS23, RNA in situ)
- Bmal2: (TS23, RNA in situ)
- Bmi1: (TS23, RNA in situ)
- Bmp1: (TS23, RNA in situ)
- Bmpr1a: (TS23, RNA in situ)
- Brca1: (TS23, RNA in situ)
- Brd2 (bromodomain containing 2): (TS23, RNA in situ)
- Brd3: (TS23, RNA in situ)
- Brd4 (bromodomain containing 4): (TS23, RNA in situ)
- Brd7 (bromodomain containing 7): (TS23, RNA in situ)
- Brd8: (TS23, RNA in situ)
- Brd9: (TS23, RNA in situ)
- Brpf1: (TS23, RNA in situ)
- Bsx: (TS23, RNA in situ)
- Btaf1: (TS23, RNA in situ)
- Btrc: (TS23, RNA in situ)
- Bub1b: (TS23, RNA in situ)
- Bud31: (TS23, RNA in situ)
- Cacna2d1: (TS23, RNA in situ)
- Cacna2d2: (TS23, RNA in situ)
- Cacng2: (TS23, RNA in situ)
- Camk2d: (TS23, RNA in situ)
- Camk2g: (TS23, RNA in situ)
- Cand1: (TS23, RNA in situ)
- Capn15: (TS23, RNA in situ)
- Casp7 (caspase 7): (TS23, RNA in situ)
- Cavin1 (caveolae associated 1): (TS23, RNA in situ)
- Cavin2: (TS23, RNA in situ)
- Cbfa2t2: (TS23, RNA in situ)
- Cbfa2t3: (TS23, RNA in situ)
- Cbl: (TS23, RNA in situ)
- Ccl21a: (TS23, RNA in situ)
- Ccl21b: (TS23, RNA in situ)
- Ccl27a: (TS23, RNA in situ)
- Ccn4: (TS23, RNA in situ)
- Ccnd2: (TS23, RNA in situ)
- Cd34 (CD34 antigen): (TS23, immunohistochemistry) PMID:11747076
- Cdc42: (TS23, RNA in situ); (TS23, RNA in situ) PMID:21267068
- Cdc5l: (TS23, RNA in situ)
- Cdx1: (TS23, RNA in situ)
- Cebpb: (TS23, RNA in situ)
- Cebpg: (TS23, RNA in situ)
- Cenpb: (TS23, RNA in situ)
- Cers5: (TS23, RNA in situ)
- Cers6: (TS23, RNA in situ)
- Champ1: (TS23, RNA in situ)
- Chd1l: (TS23, RNA in situ)
- Chd3: (TS23, RNA in situ)
- Chd4 (chromodomain helicase DNA binding protein 4): (TS23, RNA in situ)
- Chd8: (TS23, RNA in situ)
- Chp1: (TS23, RNA in situ)
- Chrd: (TS23, RNA in situ)
- Chrna4: (TS23, RNA in situ)
- Chrnb2: (TS23, RNA in situ)
- Chst2: (TS23, RNA in situ)
- Cic (capicua transcriptional repressor): (TS23, RNA in situ)
- Cirsr (corepressor of RBPJ and splicing regulator): (TS23, RNA in situ)
- Ciz1: (TS23, RNA in situ)
- Cldn5: (TS23, RNA in situ)
- Clec11a: (TS23, RNA in situ)
- Clip3: (TS23, RNA in situ)
- Clock: (TS23, RNA in situ)
- Cnbp: (TS23, RNA in situ)
- Cnot2: (TS23, RNA in situ)
- Cnot7: (TS23, RNA in situ)
- Col1a2 (collagen, type I, alpha 2): (TS23, RNA in situ)
- Col3a1: (TS23, RNA in situ)
- Commd3: (TS23, RNA in situ)
- Cop1 (COP1, E3 ubiquitin ligase): (TS23, RNA in situ)
- Cops3: (TS23, RNA in situ)
- Cops4: (TS23, RNA in situ)
- Cops5: (TS23, RNA in situ)
- Cops6: (TS23, RNA in situ)
- Cpq: (TS23, RNA in situ)
- Cpsf4: (TS23, RNA in situ)
- Crat: (TS23, RNA in situ)
- Creb1: (TS23, RNA in situ)
- Creb3l1: (TS23, RNA in situ)
- Creb3l2: (TS23, RNA in situ)
- Creb3l3: (TS23, RNA in situ)
- Crebbp: (TS23, RNA in situ)
- Crim1: (TS23, knock-in reporter) PMID:17106887; (TS28, knock-in reporter) PMID:17106887
- Crip1: (TS23, RNA in situ)
- Crk (Crk proto-oncogene, adaptor protein): (TS23, RNA in situ)
- Crkl: (TS23, RNA in situ)
- Crlf3: (TS23, RNA in situ)
- Csf1r: (TS23, RNA in situ)
- Csnk1e: (TS23, RNA in situ)
- Csnk1g1 (casein kinase 1, gamma 1): (TS23, RNA in situ)
- Csnk2a2: (TS23, RNA in situ)
- Csnk2b: (TS23, RNA in situ)
- Csrp1: (TS23, RNA in situ)
- Ctcf: (TS23, RNA in situ)
- Ctdsp1: (TS23, RNA in situ)
- Ctdsp2: (TS23, RNA in situ)
- Ctsb: (TS23, RNA in situ)
- Ctsh (cathepsin H): (TS23, RNA in situ)
- Ctxn3: (TS21, RNA in situ)
- Cul1: (TS23, RNA in situ)
- Cul5: (TS23, RNA in situ)
- Cux1: (TS23, RNA in situ)
- Cx3cr1: (TS23, RNA in situ)
- Cxxc1: (TS23, RNA in situ)
- D17H6S56E-5: (TS23, RNA in situ)
- Daam2: (TS23, RNA in situ)
- Dad1 (defender against cell death 1): (TS23, RNA in situ)
- Daxx: (TS23, RNA in situ)
- Dbp: (TS23, RNA in situ)
- Dcp1a (decapping mRNA 1A): (TS23, RNA in situ)
- Dcun1d3 (defective in cullin neddylation 1 domain containing 3): (TS23, RNA in situ)
- Dcun1d4: (TS23, RNA in situ)
- Deaf1: (TS23, RNA in situ)
- Dhcr7: (TS23, RNA in situ)
- Dido1: (TS23, RNA in situ)
- Dkk2: (TS23, RNA in situ)
- Dll4: (TS23, RNA in situ)
- Dlx1: (TS23, RNA in situ)
- Dlx2: (TS23, RNA in situ)
- Dlx3: (TS23, RNA in situ)
- Dmrta1: (TS23, RNA in situ)
- Dmtf1: (TS23, RNA in situ)
- Dpf1: (TS23, RNA in situ)
- Dpf2: (TS23, RNA in situ)
- Dpf3: (TS23, RNA in situ)
- Dtna (dystrobrevin alpha): (TS23, RNA in situ)
- Dusp10: (TS23, RNA in situ)
- Dusp14: (TS23, RNA in situ)
- Dusp3 (dual specificity phosphatase 3 (vaccinia virus phosphatase VH1-related)): (TS23, RNA in situ)
- Dvl3: (TS23, RNA in situ)
- E2f6: (TS23, RNA in situ)
- E2f7: (TS23, RNA in situ)
- E4f1: (TS23, RNA in situ)
- Ebf2: (TS23, RNA in situ)
- Ebf4: (TS23, RNA in situ)
- Ecd: (TS23, RNA in situ)
- Ecsit: (TS23, RNA in situ)
- Ednrb: (TS23, RNA in situ)
- Eed: (TS23, RNA in situ)
- Efna3: (TS23, RNA in situ)
- Efnb1: (TS23, RNA in situ)
- Efnb2: (TS24, knock-in reporter) PMID:11729236; (TS28, knock-in reporter) PMID:11729236; 4 more
- Egr1: (TS23, RNA in situ)
- Egr2: (TS23, RNA in situ)
- Egr3: (TS23, RNA in situ)
- Egr4: (TS23, RNA in situ)
- Eif3f: (TS23, RNA in situ)
- Eif5: (TS23, RNA in situ)
- Elf2 (E74-like factor 2): (TS23, RNA in situ)
- Elf4: (TS23, RNA in situ)
- Elk1: (TS23, RNA in situ)
- Elk3: (TS23, RNA in situ)
- Elk4: (TS23, RNA in situ)
- Eloa: (TS23, RNA in situ)
- Elovl2: (TS23, RNA in situ)
- Elp5 (elongator acetyltransferase complex subunit 5): (TS23, RNA in situ)
- Emcn: (TS23, immunohistochemistry) PMID:11747076
- Ensa: (TS23, RNA in situ)
- Epas1: (TS23, RNA in situ)
- Ephb2: (TS23, RNA in situ)
- Ephb4: (TS23, RNA in situ); (TS24, RNA in situ) PMID:7478528
- Ephb6: (TS23, RNA in situ)
- Epor: (TS23, RNA in situ)
- Ercc6: (TS23, RNA in situ)
- Erf: (TS23, RNA in situ)
- Erg: (TS23, RNA in situ)
- Esrp2: (TS23, RNA in situ)
- Esrra: (TS23, RNA in situ)
- Ets1: (TS23, RNA in situ)
- Etv3: (TS23, RNA in situ)
- Etv6: (TS23, RNA in situ)
- Evx1: (TS23, RNA in situ)
- Ewsr1 (Ewing sarcoma breakpoint region 1): (TS23, RNA in situ)
- Exoc2: (TS23, RNA in situ)
- Eya3: (TS23, RNA in situ)
- Ezh1: (TS23, RNA in situ)
- Fabp4: (TS23, RNA in situ)
- Fam107b: (TS23, RNA in situ)
- Fas: (TS23, RNA in situ)
- Fblim1: (TS23, RNA in situ)
- Fbxl19: (TS23, RNA in situ)
- Fbxo11: (TS23, RNA in situ)
- Ferd3l: (TS23, RNA in situ)
- Fgd5 (FYVE, RhoGEF and PH domain containing 5): (TS23, RNA in situ)
- Fgf1 (fibroblast growth factor 1): (TS23, RNA in situ)
- Fgfr1: (TS23, RNA in situ)
- Fhl3: (TS23, RNA in situ)
- Fli1: (TS23, RNA in situ)
- Flii: (TS23, RNA in situ)
- Foxa3: (TS23, RNA in situ)
- Foxj1: (TS23, RNA in situ)
- Foxj2: (TS23, RNA in situ)
- Foxj3: (TS23, RNA in situ)
- Foxm1: (TS23, RNA in situ)
- Foxn2: (TS23, RNA in situ)
- Foxn3: (TS23, RNA in situ)
- Foxn4: (TS23, RNA in situ)
- Foxo3 (forkhead box O3): (TS23, RNA in situ)
- Foxo4: (TS23, RNA in situ)
- Foxs1: (TS23, RNA in situ)
- Fus: (TS23, RNA in situ)
- Fzd2: (TS23, RNA in situ)
- Fzd6: (TS23, RNA in situ) PMID:21267068
- Fzd7: (TS23, RNA in situ)
- Fzd8: (TS23, RNA in situ)
- Gabbr1: (TS23, RNA in situ)
- Gabpb1: (TS23, RNA in situ)
- Gabra4 (gamma-aminobutyric acid type A receptor subunit alpha 4): (TS23, RNA in situ)
- Gadd45b: (TS23, RNA in situ)
- Gata2: (TS23, RNA in situ)
- Gatad2b: (TS23, RNA in situ)
- Ggnbp2: (TS23, RNA in situ)
- Gimap4: (TS23, RNA in situ)
- Git2 (GIT ArfGAP 2): (TS23, RNA in situ)
- Gli1: (TS23, RNA in situ)
- Gli2 (GLI-Kruppel family member GLI2): (TS23, RNA in situ)
- Gli3: (TS23, RNA in situ)
- Glmn: (TS23, RNA in situ)
- Gm2381: (TS23, RNA in situ)
- Gmeb1: (TS23, RNA in situ)
- Gna11 (guanine nucleotide binding protein, alpha 11): (TS23, RNA in situ)
- Gnai2 (G protein subunit alpha i2): (TS23, RNA in situ)
- Gnao1: (TS23, RNA in situ)
- Gnb5: (TS23, RNA in situ)
- Gng11: (TS23, RNA in situ)
- Gng12: (TS23, RNA in situ)
- Gng3: (TS23, RNA in situ)
- Gpc3: (TS23, RNA in situ)
- Gpr183: (TS21, RNA in situ)
- Gpr88: (TS23, RNA in situ)
- Grb2: (TS23, RNA in situ)
- Grik5 (glutamate receptor, ionotropic, kainate 5 (gamma 2)): (TS23, RNA in situ)
- Grina: (TS23, RNA in situ)
- Grk2: (TS23, RNA in situ)
- Gsc: (TS23, RNA in situ)
- Gsto1: (TS23, RNA in situ)
- Gsx2: (TS23, RNA in situ)
- Gtf2a1: (TS23, RNA in situ)
- Gtf2e1: (TS23, RNA in situ)
- Gtf2h2: (TS23, RNA in situ)
- Gtf2h3: (TS23, RNA in situ)
- Gtf2h4: (TS23, RNA in situ)
- Gtf2i: (TS23, RNA in situ)
- Gtf2ird1: (TS23, RNA in situ)
- Gzf1 (GDNF-inducible zinc finger protein 1): (TS23, RNA in situ)
- H2-D1: (TS23, RNA in situ)
- H2-DMa: (TS23, RNA in situ)
- Hbp1: (TS23, RNA in situ)
- Hdac2: (TS23, RNA in situ)
- Hes1: (TS23, RNA in situ)
- Hes2: (TS23, RNA in situ)
- Hes3: (TS23, RNA in situ)
- Hes7: (TS23, RNA in situ)
- Hey2: (TS23, RNA in situ)
- Heyl (hairy/enhancer-of-split related with YRPW motif-like): (TS23, RNA in situ)
- Hhex: (TS23, RNA in situ)
- Hic1: (TS23, RNA in situ)
- Hic2: (TS23, RNA in situ)
- Hif1a: (TS23, RNA in situ)
- Hif3a: (TS23, RNA in situ)
- Hivep1: (TS23, RNA in situ)
- Hivep3: (TS23, RNA in situ)
- Hltf: (TS23, RNA in situ)
- Hlx: (TS23, RNA in situ)
- Hmbox1: (TS23, RNA in situ)
- Hmg20a (high mobility group 20A): (TS23, RNA in situ)
- Hmg20b (high mobility group 20B): (TS23, RNA in situ)
- Hmga2: (TS23, RNA in situ)
- Hmgb2: (TS23, RNA in situ)
- Hmgb3: (TS23, RNA in situ)
- Hmgn1: (TS23, RNA in situ)
- Hmgn2: (TS23, RNA in situ)
- Hmgxb3: (TS23, RNA in situ)
- Hnf1a: (TS23, RNA in situ)
- Homez: (TS23, RNA in situ)
- Hopx: (TS23, RNA in situ)
- Hoxa3: (TS23, RNA in situ)
- Hoxa5: (TS23, RNA in situ)
- Hoxa6: (TS23, RNA in situ)
- Hoxa9: (TS23, RNA in situ)
- Hoxb5os: (TS23, RNA in situ)
- Hoxb9: (TS23, RNA in situ)
- Hoxc8: (TS23, RNA in situ)
- Hoxc9: (TS23, RNA in situ)
- Hoxd10: (TS23, RNA in situ)
- Hoxd12: (TS23, RNA in situ)
- Hoxd3: (TS23, RNA in situ)
- Hoxd4: (TS23, RNA in situ)
- Hsf1: (TS23, RNA in situ)
- Ibtk: (TS23, RNA in situ)
- Ifitm3: (TS23, RNA in situ)
- Ifngr2: (TS23, RNA in situ)
- Ikbkb: (TS23, RNA in situ)
- Ikbkg: (TS23, RNA in situ)
- Ikzf2: (TS23, RNA in situ)
- Ikzf3: (TS23, RNA in situ)
- Ing1: (TS23, RNA in situ)
- Ing2: (TS23, RNA in situ)
- Ing3: (TS23, RNA in situ)
- Ing5: (TS23, RNA in situ)
- Ints12: (TS23, RNA in situ)
- Irak1: (TS23, RNA in situ)
- Irf2 (interferon regulatory factor 2): (TS23, RNA in situ)
- Irf3: (TS23, RNA in situ)
- Irf5: (TS23, RNA in situ)
- Irf9: (TS23, RNA in situ)
- Isl2: (TS23, RNA in situ)
- Itga6: (TS22, RNA in situ) PMID:9013328; (TS22, immunohistochemistry) PMID:9013328; 1 more
- Itgb4 (integrin beta 4): (TS22, immunohistochemistry) PMID:9013328
- Itpr1: (TS23, RNA in situ)
- Itpripl2 (inositol 1,4,5-triphosphate receptor interacting protein-like 2): (TS23, RNA in situ)
- Jag1: (TS23, RNA in situ)
- Jak1: (TS23, RNA in situ)
- Jarid2: (TS23, RNA in situ)
- Jdp2: (TS23, RNA in situ)
- Jrk: (TS23, RNA in situ)
- Jund: (TS23, RNA in situ)
- Kat2a: (TS23, RNA in situ)
- Kat2b (K(lysine) acetyltransferase 2B): (TS23, RNA in situ)
- Kat6b: (TS23, RNA in situ)
- Kat7: (TS23, RNA in situ)
- Kctd5: (TS23, RNA in situ)
- Kdelr1: (TS23, RNA in situ)
- Kdm4a: (TS23, RNA in situ)
- Kdm4b: (TS23, RNA in situ)
- Kdm4c: (TS23, RNA in situ)
- Kdm5b: (TS23, RNA in situ)
- Kdm5c: (TS23, RNA in situ)
- Kdr: (TS28, knock-in reporter) PMID:14516677
- Klf10: (TS23, RNA in situ)
- Klf11: (TS23, RNA in situ)
- Klf15: (TS23, RNA in situ)
- Klf16: (TS23, RNA in situ)
- Klf6: (TS23, RNA in situ)
- Klf7: (TS23, RNA in situ)
- Klhl12: (TS23, RNA in situ)
- Klhl26: (TS23, RNA in situ)
- Klhl42: (TS23, RNA in situ)
- Klhl9: (TS23, RNA in situ)
- Kmt2a: (TS23, RNA in situ)
- Kmt2c: (TS23, RNA in situ)
- Lamtor3: (TS23, RNA in situ)
- Ldb1: (TS23, RNA in situ)
- Ldlr: (TS23, RNA in situ)
- Lef1: (TS23, RNA in situ) PMID:21267068
- Limd1: (TS23, RNA in situ)
- Limk1: (TS23, RNA in situ)
- Limk2: (TS28, immunohistochemistry) PMID:16399995; (TS23, RNA in situ)
- Lims1: (TS23, RNA in situ)
- Litaf: (TS23, RNA in situ)
- Lmcd1: (TS23, RNA in situ)
- Lmo1: (TS23, RNA in situ)
- Lmo2: (TS23, RNA in situ)
- Lmo4: (TS23, RNA in situ)
- Lmx1b: (TS23, RNA in situ)
- Lpar1: (TS23, RNA in situ)
- Lpar4: (TS26, RNA in situ) PMID:20713964
- Lrp1: (TS23, RNA in situ)
- Lrp12: (TS23, RNA in situ)
- Ltbp1: (TS23, RNA in situ)
- Ltn1: (TS23, RNA in situ)
- Lyve1 (lymphatic vessel endothelial hyaluronan receptor 1): (TS28, immunohistochemistry) PMID:21181199; (TS22, immunohistochemistry) PMID:21181199
- Lztr1: (TS23, RNA in situ)
- M6pr: (TS23, RNA in situ)
- Macf1 (microtubule-actin crosslinking factor 1): (TS23, RNA in situ)
- Mad2l1: (TS23, RNA in situ)
- Mafg: (TS23, RNA in situ)
- Mafk: (TS23, RNA in situ)
- Maml1: (TS23, RNA in situ)
- Maml3: (TS23, RNA in situ)
- Map2k3: (TS23, RNA in situ)
- Map2k4: (TS23, RNA in situ)
- Map2k6: (TS23, RNA in situ)
- Map2k7: (TS23, RNA in situ)
- Map3k10: (TS23, RNA in situ)
- Map3k12: (TS23, RNA in situ)
- Map3k20: (TS23, RNA in situ)
- Map3k4: (TS23, RNA in situ)
- Map4k1 (mitogen-activated protein kinase kinase kinase kinase 1): (TS23, RNA in situ)
- Map4k2: (TS23, RNA in situ)
- Map4k3: (TS23, RNA in situ)
- Map7: (TS23, RNA in situ)
- Mapk1: (TS23, RNA in situ)
- Mapk8 (mitogen-activated protein kinase 8): (TS23, RNA in situ)
- Mapk8ip1: (TS23, RNA in situ)
- Mapk8ip3: (TS23, RNA in situ)
- Mapk9: (TS23, RNA in situ)
- Max: (TS23, RNA in situ)
- Maz: (TS23, RNA in situ)
- Mbnl3: (TS23, RNA in situ)
- Mbtps1: (TS23, RNA in situ)
- Mcrs1: (TS23, RNA in situ)
- Mdm2: (TS23, RNA in situ)
- Med1: (TS23, RNA in situ)
- Med14: (TS23, RNA in situ)
- Med23: (TS23, RNA in situ)
- Med6: (TS23, RNA in situ)
- Mef2a (myocyte enhancer factor 2A): (TS23, RNA in situ)
- Mef2b: (TS23, RNA in situ)
- Mef2c: (TS23, RNA in situ)
- Mef2d: (TS23, RNA in situ)
- Meox1: (TS23, RNA in situ)
- Meox2: (TS23, RNA in situ)
- Mesp2: (TS23, RNA in situ)
- Mex3c: (TS23, RNA in situ)
- Mfsd1: (TS23, RNA in situ)
- Mga: (TS23, RNA in situ)
- Mier3: (TS23, RNA in situ)
- Mixl1: (TS23, RNA in situ)
- Mknk2 (MAP kinase-interacting serine/threonine kinase 2): (TS23, RNA in situ)
- Mllt10: (TS23, RNA in situ)
- Mlxip: (TS23, RNA in situ)
- Mmrn1: (TS23, RNA in situ); (TS21, RNA in situ)
- Mnt: (TS23, RNA in situ)
- Morc4: (TS23, RNA in situ)
- Morf4l2: (TS23, RNA in situ)
- Mpnd: (TS23, RNA in situ)
- Mrpl24: (TS23, RNA in situ)
- Mrps25: (TS23, RNA in situ)
- Mrtfb: (TS23, RNA in situ)
- Ms4a6b: (TS23, RNA in situ)
- Mta2: (TS23, RNA in situ)
- Mta3 (metastasis associated 3): (TS23, RNA in situ)
- Mtdh: (TS23, RNA in situ)
- Mterf3: (TS23, RNA in situ)
- Mtf2: (TS23, RNA in situ)
- Mtus1 (mitochondrial tumor suppressor 1): (TS23, RNA in situ)
- Mxd3: (TS23, RNA in situ)
- Mybl1: (TS23, RNA in situ)
- Mybl2: (TS23, RNA in situ)
- Myc: (TS23, RNA in situ)
- Myl9: (TS23, RNA in situ) PMID:21386911
- Mynn: (TS23, RNA in situ)
- Myog: (TS23, RNA in situ)
- Nab1: (TS23, RNA in situ)
- Naip2: (TS23, RNA in situ)
- Naip6: (TS23, RNA in situ)
- Ncoa1: (TS23, RNA in situ)
- Ncoa2: (TS23, RNA in situ)
- Ncoa3: (TS23, RNA in situ)
- Ncstn: (TS23, RNA in situ)
- Ndrg1: (TS23, RNA in situ)
- Nelfa: (TS23, RNA in situ)
- Neurl3 (neuralized E3 ubiquitin protein ligase 3): (TS23, RNA in situ)
- Neurod6: (TS23, RNA in situ)
- Neurog1: (TS23, RNA in situ)
- Nfatc2: (TS23, RNA in situ)
- Nfatc3: (TS23, RNA in situ)
- Nfatc4: (TS23, RNA in situ)
- Nfe2l1: (TS23, RNA in situ)
- Nfia: (TS23, RNA in situ)
- Nfic (nuclear factor I/C): (TS23, RNA in situ)
- Nfix: (TS23, RNA in situ)
- Nfkb2: (TS23, RNA in situ)
- Nfkbia: (TS23, RNA in situ)
- Nfx1: (TS23, RNA in situ)
- Nfya: (TS23, RNA in situ)
- Nfyb: (TS23, RNA in situ)
- Nfyc: (TS23, RNA in situ)
- Ngfr (nerve growth factor receptor (TNFR superfamily, member 16)): (TS23, RNA in situ)
- Nhlh1: (TS23, RNA in situ)
- Nid2: (TS23, RNA in situ)
- Nkx3-1 (NK3 homeobox 1): (TS23, RNA in situ)
- Nlk: (TS23, RNA in situ)
- Notch1: (TS23, RNA in situ)
- Nptxr: (TS23, RNA in situ)
- Nr1h2 (nuclear receptor subfamily 1, group H, member 2): (TS23, RNA in situ)
- Nr1i3: (TS23, RNA in situ)
- Nr2c2: (TS23, RNA in situ)
- Nr3c2: (TS23, RNA in situ)
- Nr4a1: (TS23, RNA in situ)
- Nr4a2: (TS23, RNA in situ)
- Nr4a3: (TS23, RNA in situ)
- Nr6a1 (nuclear receptor subfamily 6, group A, member 1): (TS23, RNA in situ)
- Nrf1: (TS23, RNA in situ)
- Nrp1: (TS23, immunohistochemistry) PMID:22025255; (TS23, RNA in situ)
- Nsd1: (TS23, RNA in situ)
- Nsd2: (TS23, RNA in situ)
- Nsd3: (TS23, RNA in situ)
- Nsmaf: (TS23, RNA in situ)
- Ntf3: (TS23, RNA in situ)
- Numb: (TS23, RNA in situ)
- Obox5: (TS23, RNA in situ)
- Ogfrl1: (TS23, RNA in situ)
- Olig3: (TS23, RNA in situ)
- Onecut1: (TS23, RNA in situ)
- Onecut2: (TS23, RNA in situ)
- Onecut3 (one cut domain, family member 3): (TS23, RNA in situ)
- Ostf1: (TS28, knock-in reporter) PMID:28936620
- Ovol2: (TS23, RNA in situ)
- Oxnad1: (TS23, RNA in situ)
- Paf1: (TS23, RNA in situ)
- Pbrm1: (TS23, RNA in situ)
- Pbx2: (TS23, RNA in situ)
- Pcgf1: (TS23, RNA in situ)
- Pcgf2: (TS23, RNA in situ)
- Pcgf3: (TS23, RNA in situ)
- Pdlim1: (TS23, RNA in situ)
- Pecam1: (TS27, immunohistochemistry) PMID:12195698; (TS27, immunohistochemistry) PMID:19651211; 2 more
- Per1: (TS23, RNA in situ)
- Pex5: (TS23, RNA in situ)
- Pgf: (TS23, RNA in situ)
- Pgr: (TS23, RNA in situ)
- Pgrmc1: (TS23, RNA in situ)
- Phc1: (TS23, RNA in situ)
- Phf1: (TS23, RNA in situ)
- Phf10: (TS23, RNA in situ)
- Phf12: (TS23, RNA in situ)
- Phf14: (TS23, RNA in situ)
- Phf19: (TS23, RNA in situ)
- Phf2: (TS23, RNA in situ)
- Phf21a: (TS23, RNA in situ)
- Phf23: (TS23, RNA in situ)
- Phf3: (TS23, RNA in situ)
- Phip: (TS23, RNA in situ)
- Phtf1: (TS23, RNA in situ)
- Pias1: (TS23, RNA in situ)
- Pias3: (TS23, RNA in situ)
